Organism: Bos taurus
Source: Gene Ontology annotations
Aspect: cellular component
Evidence codes: IBA biological aspect of ancestor; IEA electronic annotation; ISS sequence or structural similarity

Genes annotated directly (2):
- CGA (glycoprotein hormones, alpha polypeptide): part of, ISS; IBA
- FSHB: part of, ISS; IEA

GO term: follicle-stimulating hormone complex
A gonadotrophic glycoprotein hormone secreted, in mammals, by the anterior pituitary gland; consists of alpha and beta subunits, the latter of which confers hormonal specificity.
Identifier: GO:0016914
Synonyms: follicle stimulating hormone complex; FSH complex
Parent terms: is a pituitary gonadotropin complex
